# PMC8194991-s4 Gse113439 Ht bbab197.xls-UP-Gene Symbol

Organism: Homo sapiens
Source: Enrichr library Rummagene signatures
Set type: gene sets mined from supplementary tables of open-access papers
Resource: https://rummagene.com/

Labelled up (465):
ABCC9, ABCE1, ACE2, ACSL1, ACSL4, ACSM3, ADAMTS9, ADGRL4, AGL, AGR2, AHCTF1, AHI1, AKAP9, ALAS2, ALDH1L2, ANGPT2, ANGPTL1, ANKRD12, ANKRD22, ANKRD28, ANKRD50, ANLN, AOX1, AP3B1, AQP9,
ARHGAP11A, ARHGAP21, ARID4A, ARMC8, ASCC3, ASPM, ATAD2, ATP13A3, ATP2B1, ATP6V1C1, ATP6V1D, ATRX, AZI2, BAZ1A, BCAT1, BCLAF1, BIRC3, BLTP1, BLZF1, BMAL2, BOD1L1, BRCC3, BRWD3, BTAF1, BTBD8,
BZW1, C5, CA1, CALD1, CALU, CAND1, CCDC141, CCDC18, CCDC186, CCDC59, CCDC80, CCDC88A, CCL20, CCP110, CCT5, CD163, CDC5L, CDK1, CENPE, CENPF, CENPU, CEP170, CEP290, CEP295, CEP350,
CEP55, CFAP44, CFH, CFHR1, CFHR2, CFI, CFLAR, CHD1, CHD2, CHD9, CHEK1, CHORDC1, CKAP2, CKAP5, CLDN1, CLOCK, CLTC, COL14A1, COPB1, COPB2, COPS2, CP, CRYBG3, CTR9, CWC22,
DCLK1, DDX1, DDX10, DDX18, DDX21, DDX3X, DDX52, DHX29, DHX36, DHX9, DIAPH2, DIS3, DLD, DLGAP5, DMTF1, DMXL2, DNAJB14, DNAJC10, DNAJC13, DNAJC21, DNAJC3, DNM1L, DNTTIP2, DOCK10, DOCK11,
DPP4, DSG2, DST, ECHDC1, ECPAS, ECT2, EEA1, EHF, EIF1AX, EIF1AY, EIF2S1, EIF2S2, EIF3A, EIF5, EIF5B, EPHA4, EPRS1, EPS8, ERCC6, ERCC6L2, ESCO2, ESF1, F13A1, FAM133A, FAM133B,
FAM171B, FAM91A1, FANCI, FAP, FAT1, FBN1, FBXO30, FCHO2, FER, FGF7, FKBP5, FMN1, FMO5, FNBP1L, FREM2, FRK, FRMD4B, FRS2, FXR1, GALNT1, GAPT, GCC2, GEN1, GFPT1, GNL2,
GNL3, GOLGA4, GOLGA5, GOLGB1, GOLIM4, GTF3C3, HEATR1, HIF1A, HLTF, HNRNPA3, HOOK1, HOOK3, HP, HPR, HSP90AA1, HSP90AA4P, HSP90B1, HSP90B2P, HSPA13, HSPA9, HSPD1, HSPH1, IARS1, IBTK, ICE1,
IDE, IDH1, IGF1, IL13RA2, IL18RAP, IMPA1, IPO5, IPO7, IQGAP1, IQGAP2, IRAK3, ITGA2, ITGB6, ITPR2, IVNS1ABP, IWS1, JMJD1C, KIF11, KIF18A, KIF20A, KIF20B, KIF21A, KIF23, KIF5B, KLHL4,
KNL1, KRR1, KTN1, KYNU, LAMA2, LARP7, LDHB, LRIG3, LRPPRC, LRRCC1, LRRK2, LTV1, LYRM2, LYSMD3, MACC1, MAP1B, MAP7D3, MAPK6, MCM8, MCTP1, MET, MIER3, MIOS, MIS18BP1, MKI67,
MMP1, MMP8, MNDA, MOSPD2, MPDZ, MRC1, MTHFD2, MTREX, MTUS1, MYCBP2, MYO5A, N4BP2, NAA15, NARS1, NBN, NCAPG, NEXN, NIPBL, NOC3L, NOL8, NOP58, NR1D2, NRIP1, NSF, NSRP1,
NUCB2, NUCLEOLIN, NUSAP1, ODF2L, OPA1, OSBPL8, PBDC1, PBRM1, PCM1, PDE1A, PDGFD, PGM3, PHF20L1, PHF3, PHIP, PI15, PIK3C2A, PJA2, PKP2, PLA2G2A, PLIN2, PLK4, PLS1, PNN, PNPLA8,
POLK, POLR2B, POSTN, PPIP5K2, PPP1R12A, PRPF40A, PSMD1, PSME4, PTPN13, PUM3, PYHIN1, PYROXD1, QSER1, R3HCC1L, RAB27B, RAD50, RAI14, RANBP2, RANBP6, RAPGEF6, RB1CC1, RBBP8, RECQL, RFC1, RIOK1,
RIOK2, RLIM, RNF19A, RNF6, ROCK1, ROCK2, ROS1, RPAP3, RRM1, RSL1D1, RSPO3, RSRC1, SAMD9L, SAMSN1, SBNO1, SCYL2, SDAD1, SECISBP2L, SELE, SERPINB2, SETX, SF3B1, SHLD2, SKIC3, SLC10A5,
SLC1A3, SLC34A2, SLC41A2, SLC4A1AP, SLC5A8, SLC6A14, SLC7A11, SLC7A2, SLK, SLTM, SLU7, SMC2, SMC3, SMC4, SMC5, SMC6, SMG1, SNX2, SOCS4, SPARCL1, SPART, SPDL1, SPP1, SRBD1, SREK1,
SRFBP1, SRP72, SRPK1, STAG2, STEAP1, STEAP1B, STK38L, SUCLA2, SULF1, SUPT16H, SYNE1, SYNE2, TAOK3, TARS1, TASOR2, TAX1BP1, TDO2, TFEC, THOC2, TIPARP, TLR2, TMF1, TNFAIP6, TOP1, TOP2A,
TOP2B, TOPBP1, TPR, TPX2, TRIP11, TRIP12, TSHZ2, TTC21B, TTC3, TTN, TUT7, TWF1, TXLNG, TXNRD1, U2SURP, UBR5, UBXN4, UFL1, UPF2, USO1, USP15, USP16, USP34, USP47, USP8,
UTP20, UTRN, VCAN, VEPH1, VPS13C, VPS41, VSIG1, WDR3, WDR43, WDR75, WRN, XRN1, ZC3H11A, ZC3H11B, ZC3H13, ZC3H15, ZFX, ZGRF1, ZNF117, ZNF146, ZNF148, ZNF260, ZNF267, ZNF277, ZNF286A,
ZNF286B, ZNF292, ZNF490, ZNF518A, ZNF595, ZNF654, ZNF708, ZNF716, ZNF718, ZNF726, ZNF728, ZNF732, ZNF878, ZNF880, ZNF90

Study: PMC8194991, GSE113439
